developmental and epileptic encephalopathy 44
Rattus norvegicus, Alliance of Genome Resources disease annotations

A developmental and epileptic encephalopathy characterized by onset in the first year of life of refractory infantile spasms or myoclonus with developmental stagnation and severe neurologic impairment after seizure onset that has material basis in homozygous or compound heterozygous mutation in the UBA5 gene on chromosome 3q22.

Identifier: DOID:0080424
Synonyms: DEE44; early infantile epileptic encephalopathy 44; EIEE44
Parent terms: is a early infantile epileptic encephalopathy; is a autosomal recessive disease; is a developmental and epileptic encephalopathy
Evidence codes: IEA electronic annotation

Associated genes (1):
- Uba5 (ubiquitin-like modifier activating enzyme 5): implicated via orthology, IEA based on UBA5 (Hsa), Uba5 (Dme)
